# isoflavone 7-O-glucosyltransferase activity

Organism: Macaca mulatta
Source: Gene Ontology annotations
Aspect: molecular function
Evidence codes: IEA electronic annotation

Catalysis of the reaction: UDP-glucose + isoflavone = UDP + isoflavone 7-O-beta-D-glucoside.

Genes annotated directly (2):
- UGT3A2 (UDP glycosyltransferase family 3 member A2): enables, IEA
- UGT3A1 (UDP glycosyltransferase family 3 member A1): enables, IEA

Identifier: GO:0050004
Parent terms: is a UDP-glucosyltransferase activity
